# hematopoietic stem cell homeostasis (GO:0061484)

Organism: Danio rerio
Source: FishEnrichr library GO Biological Process GeneRIF Predicted zscore
Set type: genes predicted for the term from their co-expression with genes already linked to it

Genes (71):
ackr3b, akt2, aldh1a2, cav1, cd2ap, cdon, cemip2, cfl1l, cldnb, col12a1a, col18a1a, col1a1b, crabp2a, creb3l2, ctsk, cxcl18b, dlx3b, dusp6, eif3ha, elovl4b, fabp1b.1, fn1a, foxo4, fzd2, gatd3l,
guca1ab.1, hs3st3l, iars1, inhbb, inppl1a, itgb1a, jam3b, kitlga, krt8, lamb1a, lum, mdka, mmp13a.1, mmp14a, mmp14b, myb, myo1b, naca, net1, nme2a, opn1lw1, paics, pdgfrb, plod1a, plxnb2a.1,
prnpa, ptbp1a, rab1ab, rbp3, rho, rnf213a, rpl22, rpl22l1, rpl3, rpl36, rpl5a, sdc2, sdc4, six3b, sparc, tars1, tbx2b, tfap2a, wls, yap1, ybx1
